Organism: Homo sapiens
Source: Human Protein Atlas (part 8 of 8)

Genes, continued:
- SNX17 (sorting nexin 17): (potential, p 8.93e-7)
- SF3A3: (potential, p 2.82e-4)
- WDTC1: (potential, p 5.28e-6)
- FITM2: (potential, p 5.85e-9)
- PANK1 (pantothenate kinase 1): (potential, p 3.44e-12)
- NF1: (potential, p 2.97e-4)
- PAX2: (potential, p 1.19e-4)
- TSPAN9: (potential, p 7.48e-6)
- WWC3: (potential, p 8.82e-4)
- COX7C: (potential, p 5.02e-5)
- UBB: (potential, p 6.13e-8)
- QRICH1: (potential, p 8.26e-7)
- TESK1: (potential, p 3.47e-5)
- ATP6V0B: (potential, p 9.16e-4)
- LYN: (potential, p 6.64e-4)
- GNE: (validated, p 2.57e-10)
- STARD3: (potential, p 2.63e-6)
- ARSB: (potential, p 1.40e-6)
- PTGES3: (potential, p 1.14e-6)
- CYP2C8: (potential, p 4.33e-4)
- LRP10 (LDL receptor related protein 10): (potential, p 2.38e-7)
- CDC42BPB: (potential, p 2.39e-6)
- TMEM47 (transmembrane protein 47): (potential, p 3.75e-8)
- TRIM10: (validated, p 1.00e-7)
- NUB1: (potential, p 7.41e-6)
- USHBP1: (potential, p 9.56e-4)
- PRMT5: (potential, p 7.93e-6)
- PLPP3: (validated, p 3.94e-13)
- ZNF687: (potential, p 7.92e-4)
- NUBP1: (potential, p 1.27e-6)
- TAMALIN (trafficking regulator and scaffold protein tamalin): (potential, p 9.93e-6)
- COMMD8: (potential, p 3.09e-6)
- RFFL: (potential, p 3.09e-4)
- RASSF3: (potential, p 8.23e-5)
- SEC14L6: (validated, p 3.82e-4)
- AIRIM: (potential, p 4.00e-6)
- TRAK2: (validated, p 1.55e-6)
- DPH3 (diphthamide biosynthesis 3): (potential, p 6.26e-5)
- UBE2D3: (validated, p 1.94e-9)
- THAP9: (validated, p 3.53e-7)
- TIPARP: (potential, p 8.84e-5)
- GGPS1: (potential, p 1.08e-4)
- ZMIZ2: (potential, p 9.23e-4)
- SLC25A38: (validated, p 2.90e-4)
- HPS3: (potential, p 6.31e-5)
- ZNF322: (potential, p 6.83e-7)
- SLC48A1: (potential, p 2.31e-5)
- MAGED2: (potential, p 2.21e-5)
- ZNF398: (potential, p 2.02e-6)
- ARRDC2: (potential, p 5.86e-4)
- CRIP2: (potential, p 3.02e-5)
- FAM107A: (potential, p 3.33e-8)
- UPF3A: (potential, p 5.46e-5)
- RSL1D1: (potential, p 3.68e-7)
- AP1G1: (potential, p 1.32e-8)
- BBS7 (Bardet-Biedl syndrome 7): (validated, p 1.37e-5)
- CDC5L: (potential, p 3.75e-6)
- MRPS14: (validated, p 2.31e-7)
- ZBTB14: (potential, p 1.25e-6)
- FAM120A: (potential, p 1.66e-7)
- PDHA1: (potential, p 5.75e-7)
- GCDH (glutaryl-CoA dehydrogenase): (potential, p 1.42e-4)
- TMEM102: (potential, p 1.99e-4)
- SLC30A7: (potential, p 3.63e-4)
- BTBD3: (validated, p 1.03e-6)
- HS3ST1: (potential, p 5.16e-6)
- ZDHHC23: (potential, p 6.59e-4)
- REN: (potential, p 8.68e-6)
- ATAD1: (potential, p 2.70e-6)
- PLA2G4A: (potential, p 8.47e-4)
- TBCK: (validated, p 6.24e-7)
- CTNNB1: (validated, p 6.88e-8)
- LRATD2: (validated, p 3.17e-8)
- OGG1: (potential, p 5.88e-4)
- DNAJA3: (potential, p 3.38e-5)
- CCNH: (potential, p 5.97e-5)
- CLTRN: (potential, p 1.54e-13)
- SEPTIN10: (potential, p 1.84e-7)
- RAP2A: (potential, p 1.94e-7)
- ZFAT: (potential, p 1.29e-8)
- ZBTB21: (validated, p 1.69e-4)
- CYCS: (potential, p 2.28e-4)
- TRHDE: (potential, p 7.17e-8)
- ZBED1: (potential, p 1.82e-6)
- RIC8B: (potential, p 6.56e-6)
- BTBD1: (potential, p 5.66e-7)
- ATG7: (potential, p 1.50e-5)
- SF3B1: (validated, p 5.80e-4)
- LRP5: (potential, p 1.73e-10)
- GM2A: (potential, p 2.64e-5)
- FGGY: (validated, p 2.00e-6)
- TBC1D12: (potential, p 2.78e-5)
- NHP2: (potential, p 8.31e-4)
- RFX2: (potential, p 3.70e-4)
- VPS41: (potential, p 9.49e-8)
- ACP6 (acid phosphatase 6, lysophosphatidic): (potential, p 3.71e-6)
- ZNF420: (validated, p 2.00e-8)
- CNKSR3: (potential, p 1.08e-9)
- ZNF346: (potential, p 2.43e-6)
- TSC2 (TSC complex subunit 2): (potential, p 2.15e-5)
- GPRASP2: (validated, p 5.45e-7)
- CELSR2: (potential, p 7.34e-7)
- ENTPD1: (validated, p 3.00e-6)
- RNF2: (potential, p 7.70e-4)
- ZFAND6 (zinc finger AN1-type containing 6): (potential, p 1.08e-5)
- TLR4: (potential, p 1.51e-6)
- PMPCA: (potential, p 8.00e-5)
- PRKD2: (potential, p 5.46e-5)
- SOCS5: (validated, p 7.01e-5)
- NKIRAS1: (validated, p 1.94e-9)
- SLC45A3: (potential, p 1.14e-4)
- AP1B1 (adaptor related protein complex 1 subunit beta 1): (potential, p 4.23e-6)
- POLDIP3: (validated, p 5.39e-5)
- FNTB: (potential, p 3.25e-5)
- KCTD3: (potential, p 2.38e-4)
- FRMD6: (potential, p 2.82e-6)
- PTPN11: (potential, p 8.07e-4)
- ANKRD40: (potential, p 6.42e-6)
- DDX60: (potential, p 8.87e-5)
- ZNF816: (potential, p 1.71e-6)
- SPG7: (potential, p 6.72e-4)
- YWHAB: (potential, p 8.61e-7)
- ZNF189: (validated, p 2.51e-9)
- INKA2 (inka box actin regulator 2): (potential, p 4.67e-4)
- SPART: (validated, p 1.11e-8)
- SGK3: (potential, p 3.13e-8)
- TAB1: (potential, p 1.86e-4)
- ENPEP: (potential, p 5.27e-9)
- SYNRG: (potential, p 4.06e-5)
- PI4KA: (validated, p 1.25e-6)
- ARPIN-AP3S2: (potential, p 1.82e-5)
- EEF1AKMT2: (potential, p 5.38e-5)
- FGF12: (potential, p 1.15e-8)
- RHOBTB1 (Rho related BTB domain containing 1): (potential, p 1.09e-7)
- SPATA6: (potential, p 3.26e-7)
- GASK1B: (potential, p 9.93e-7)
- PIGY: (potential, p 2.75e-6)
- CDKL2: (validated, p 9.27e-11)
- C11orf52: (potential, p 3.24e-12)
- SRR: (potential, p 4.44e-5)
- ZNF197: (potential, p 7.68e-5)
- NEDD9 (neural precursor cell expressed, developmentally down-regulated 9): (validated, p 5.52e-8)
- MRPL21: (potential, p 8.24e-4)
- TM4SF5 (transmembrane 4 L six family member 5): (potential, p 3.46e-4)
- GMFB: (potential, p 1.91e-6)
- COP1: (potential, p 7.72e-4)
- TRPM3: (potential, p 1.03e-9)
- LXN: (validated, p 9.11e-4)
- SMNDC1: (potential, p 9.80e-6)
- FN3KRP: (potential, p 1.10e-4)
- KIDINS220: (validated, p 9.82e-8)
- RNF139: (potential, p 4.44e-5)
- XRN2: (potential, p 1.29e-5)
- TMEM144: (potential, p 9.27e-5)
- CUEDC1 (CUE domain containing 1): (potential, p 2.17e-5)
- MTMR1: (potential, p 7.51e-5)
- SH3TC1: (validated, p 3.44e-5)
- ATF2: (potential, p 6.98e-6)
- PPID: (potential, p 2.73e-4)
- PCMTD2: (potential, p 4.21e-6)
- CD2AP: (potential, p 5.79e-7)
- PRKAR1A: (potential, p 1.69e-5)
- CLYBL: (validated, p 8.71e-10)
- EIF2B5: (potential, p 8.71e-9)
- GSAP: (potential, p 3.73e-4)
- ZNF134: (validated, p 6.20e-6)
- MGA (MAX dimerization protein MGA): (validated, p 8.52e-6)
- ARNT2: (potential, p 4.77e-4)
- TM2D1: (potential, p 1.33e-4)
- RIDA: (potential, p 3.42e-5)
- ATP11C: (potential, p 5.06e-5)
- GDA: (potential, p 5.57e-6)
- ZNF583 (zinc finger protein 583): (validated, p 1.27e-7)
- SMG6 (SMG6 nonsense mediated mRNA decay factor): (validated, p 2.64e-7)
- NFX1 (nuclear transcription factor, X-box binding 1): (validated, p 2.44e-7)
- ATP8B1: (validated, p 4.75e-4)
- SECISBP2L: (validated, p 1.07e-8)
- HAO2: (validated, p 1.43e-8)
- PIKFYVE (phosphoinositide kinase, FYVE-type zinc finger containing): (potential, p 1.03e-4)
- NUDT14: (potential, p 2.09e-4)
- IL33R: (potential, p 1.56e-5)
- YTHDC1: (validated, p 7.00e-5)
- ADAMTSL3: (potential, p 1.21e-7)
- PEBP1: (potential, p 9.06e-10)
- BCAR1: (potential, p 1.36e-6)
- EID1: (validated, p 6.37e-10)
- VAMP3: (potential, p 1.02e-8)
- CYP27A1: (potential, p 2.52e-7)
- MRTFB: (potential, p 2.78e-6)
- VPS33B: (potential, p 2.05e-6)
- RABGAP1: (validated, p 5.57e-8)
- HDAC9: (potential, p 1.07e-4)
- APOOL: (potential, p 2.54e-9)
- STK16: (potential, p 1.48e-4)
- SMARCA2: (validated, p 2.55e-6)
- SLC44A1 (solute carrier family 44 member 1): (validated, p 3.88e-10)
- NT5DC1 (5'-nucleotidase domain containing 1): (potential, p 9.44e-11)
- PPP1R11: (potential, p 1.33e-4)
- ADAP1 (ArfGAP with dual PH domains 1): (potential, p 1.52e-5)
- NUP54: (potential, p 2.29e-6)
- AKAP8: (potential, p 2.03e-8)
- TMEM94: (validated, p 1.06e-5)
- DNAJC14: (potential, p 5.16e-4)
- ZFP37: (validated, p 2.55e-5)
- C17orf107: (potential, p 2.06e-6)
- VSTM4: (potential, p 3.07e-5)
- ATPAF2: (potential, p 8.71e-7)
- GRHPR: (potential, p 1.09e-8)
- SNX24: (potential, p 1.99e-4)
- CBR4: (validated, p 8.87e-7)
- PMVK: (potential, p 1.83e-5)
- CEP162: (potential, p 1.62e-5)
- AIF1L: (potential, p 6.10e-5)
- F11: (potential, p 4.99e-4)
- ACSF3: (potential, p 7.94e-5)
- ZDHHC6: (potential, p 1.06e-7)
- LIMS2: (potential, p 4.70e-5)
- RANBP9: (potential, p 1.21e-5)
- CFP (complement factor properdin): (potential, p 1.40e-6)
- DIAPH2: (potential, p 1.40e-4)
- CSRNP1: (validated, p 4.36e-7)
- FPGT: (potential, p 6.35e-7)
- TMEM117: (potential, p 6.29e-4)
- UFL1: (potential, p 2.23e-5)
- SYNM: (validated, p 2.70e-4)
- DTX3L (deltex E3 ubiquitin ligase 3L): (potential, p 2.77e-4)
- PPP1R7: (potential, p 1.49e-4)
- FBXL4: (validated, p 8.40e-7)
- HBP1: (validated, p 1.03e-9)
- ACVR2B: (validated, p 4.40e-6)
- TNFAIP3: (potential, p 2.05e-4)
- TCN2: (validated, p 8.31e-7)
- RPS6KC1: (potential, p 2.53e-4)
- TOMM20: (potential, p 4.98e-9)
- ZNF217 (zinc finger protein 217): (potential, p 4.68e-4)
- CTNND1 (catenin delta 1): (validated, p 2.97e-9)
- IDNK: (validated, p 2.22e-7)
- PABPC4L (poly(A) binding protein cytoplasmic 4 like): (potential, p 1.33e-9)
- ADCY4: (potential, p 1.99e-7)
- CCDC85C: (potential, p 2.42e-6)
- LACTB (lactamase beta): (potential, p 6.22e-6)
- CXCL12: (potential, p 4.45e-4)
- NGLY1: (potential, p 1.56e-5)
- LRRC1: (validated, p 4.79e-7)
- ERCC6 (ERCC excision repair 6, chromatin remodeling factor): (validated, p 5.61e-5)
- ARL5A: (potential, p 9.23e-10)
- SLC22A11 (solute carrier family 22 member 11): (validated, p 2.59e-9)
- TTC7A: (potential, p 2.49e-6)
- REXO2: (potential, p 4.71e-5)
- CEP170 (centrosomal protein 170): (potential, p 3.75e-4)
- ACAP2: (potential, p 1.60e-4)
- BRI3: (potential, p 7.27e-6)
- SLC1A1: (potential, p 2.84e-14)
- CNOT1: (potential, p 1.19e-6)
- NUP88: (potential, p 1.97e-6)
- PDHX: (potential, p 7.00e-6)
- PCK2: (potential, p 2.12e-7)
- LARP1: (potential, p 6.90e-4)
- PTGR2: (validated, p 1.59e-8)
- PLEKHM3: (potential, p 8.75e-6)
- POLA1: (potential, p 1.89e-7)
- ZNF516: (validated, p 3.64e-6)
- PRKAG1: (potential, p 2.47e-8)
- AVPR1A: (validated, p 4.85e-5)
- FILIP1L: (potential, p 2.36e-4)
- CYP3A5: (potential, p 2.09e-4)
- SMARCE1: (potential, p 6.00e-4)
- STARD10: (validated, p 2.62e-5)
- SNIP1: (validated, p 3.66e-5)
- NUDT16L1 (nudix hydrolase 16 like 1): (potential, p 2.20e-4)
- ABCC3: (potential, p 6.36e-4)
- AGFG2: (potential, p 5.66e-8)
- SLITRK4 (SLIT and NTRK like family member 4): (potential, p 1.64e-5)
- NEK4: (potential, p 5.18e-6)
- ZFP14: (potential, p 4.88e-4)
- SNED1: (validated, p 2.20e-6)
- KCTD6: (potential, p 7.09e-4)
- MTCH2: (potential, p 1.65e-8)
- GIMAP2 (GTPase, IMAP family member 2): (potential, p 4.45e-5)
- MAP2K1: (potential, p 8.43e-4)
- CIPC: (potential, p 2.03e-7)
- WDFY3: (validated, p 7.06e-8)
- ZNF568: (validated, p 6.11e-6)
- TMEM205: (potential, p 9.81e-10)
- OSBPL8: (potential, p 2.11e-6)
- TFEB: (potential, p 3.93e-8)
- ZNF672: (potential, p 6.50e-4)
- CITED2: (potential, p 1.08e-6)
- FAM168A: (potential, p 1.09e-5)
- GADD45A: (potential, p 8.80e-6)
- TPMT: (potential, p 5.41e-9)
- GNAI2 (G protein subunit alpha i2): (potential, p 7.04e-4)
- GNL1: (potential, p 3.32e-4)
- CCNY: (potential, p 1.01e-4)
- TMCC3: (potential, p 2.90e-10)
- GPRIN3: (potential, p 9.91e-6)
- MRPS18A: (potential, p 6.51e-5)
- PTH1R: (validated, p 2.29e-5)
- GTF2F1: (validated, p 1.61e-6)
- PRMT3: (potential, p 2.91e-4)
- SLC30A4 (solute carrier family 30 member 4): (validated, p 1.02e-6)
- ZNF576: (potential, p 2.96e-5)
- ZNF165: (validated, p 1.13e-5)
- USP20: (potential, p 5.18e-5)
- IQSEC1 (IQ motif and Sec7 domain ArfGEF 1): (potential, p 8.82e-7)
- DHCR7: (potential, p 7.01e-5)
- DNAJC13: (potential, p 2.55e-5)
- MED24: (potential, p 6.46e-5)
- CDC14A: (validated, p 1.36e-6)
- TMEM260: (potential, p 3.56e-6)
- SPIN1: (validated, p 5.85e-8)
- NPTN: (potential, p 2.87e-7)
- CALML4: (potential, p 5.96e-5)
- MUL1: (validated, p 7.99e-9)
- RASSF8: (potential, p 1.13e-5)
- MATCAP2: (potential, p 9.73e-6)
- ZBED8L: (potential, p 2.41e-5)
- BBS10: (potential, p 5.12e-5)
- TOM1L2: (validated, p 6.36e-6)
- TRNAU1AP: (potential, p 6.41e-5)
- FAT1 (FAT atypical cadherin 1): (potential, p 3.84e-4)
- HOGA1: (potential, p 7.64e-5)
- MIB1: (potential, p 3.18e-4)
- LNPK (lunapark, ER junction formation factor): (potential, p 2.88e-5)
- RBM27: (potential, p 8.75e-7)
- FOSB: (validated, p 3.68e-4)
- SUMO2: (potential, p 7.18e-6)
- PDIA6: (potential, p 5.18e-4)
- SLC49A4: (potential, p 8.26e-8)
- RETREG1: (potential, p 1.68e-8)
- GTF2A1: (potential, p 1.25e-5)
- DNAJC30: (potential, p 3.57e-7)
- LRIG1: (potential, p 6.53e-6)
- DOCK6: (validated, p 5.03e-6)
- ZNF395: (potential, p 6.82e-6)
- ZNF263: (potential, p 3.30e-5)
- SEC14L1: (validated, p 4.58e-7)
- DERL2: (potential, p 2.29e-5)
- GKAP1 (G kinase anchoring protein 1): (validated, p 8.86e-6)
- CEP78: (potential, p 1.37e-4)
- INTS14: (validated, p 1.29e-7)
- SAP130 (Sin3A associated protein 130): (potential, p 9.00e-4)
- SSU72: (potential, p 7.38e-4)
- CTSD: (potential, p 6.15e-9)
- PEX26: (potential, p 1.11e-5)
- ZC3H11A: (potential, p 4.16e-4)
- PLEKHH3: (potential, p 2.53e-6)
- FZD4: (validated, p 1.58e-8)
- ZMIZ1: (potential, p 2.80e-4)
- LARGE2: (potential, p 3.21e-7)
- EPAS1: (validated, p 5.01e-10)
- DDX3X (DEAD-box helicase 3 X-linked): (potential, p 4.07e-6)
- SERPINB1: (potential, p 2.04e-4)
- MYO9A: (validated, p 1.06e-7)
- TDP1: (potential, p 8.10e-5)
- PPP2CA: (potential, p 1.42e-6)
- ASPDH: (potential, p 5.77e-5)
- RAD54L2: (potential, p 2.82e-4)
- ISY1-RAB43: (potential, p 1.30e-6)
- ZNF25: (potential, p 9.90e-5)
- RHOA: (potential, p 2.75e-7)
- PHAX: (potential, p 1.96e-7)
- CFAP126: (potential, p 2.17e-6)
- SLC25A46: (potential, p 1.59e-7)
- FBXL3: (validated, p 7.00e-11)
- PKN2: (validated, p 1.43e-5)
- FRYL: (validated, p 1.37e-7)
- FBXO21: (validated, p 1.36e-9)
- LCMT2: (potential, p 9.37e-8)
- RNF141: (potential, p 4.59e-6)
- CHMP1B: (validated, p 1.24e-8)
- LOC112694756: (potential, p 5.53e-4)
- CDC42BPA: (validated, p 1.24e-6)
- RALY: (potential, p 1.74e-4)
- CDC27: (potential, p 3.08e-5)
- ABCG1: (validated, p 8.64e-9)
- ITFG1: (potential, p 5.83e-7)
- IL17RE: (potential, p 4.34e-5)
- DDX20: (potential, p 1.22e-9)
- STIM1 (stromal interaction molecule 1): (potential, p 7.17e-4)
- BECN1: (potential, p 5.20e-5)
- STAT6: (potential, p 1.15e-4)
- RICTOR: (potential, p 9.54e-4)
- IPPK: (potential, p 5.24e-6)
- MMGT1: (potential, p 3.13e-7)
- RNF111: (validated, p 2.52e-6)
- LARP1B: (potential, p 4.95e-7)
- ZFYVE16: (potential, p 1.62e-7)
- CD79B: (potential, p 2.74e-4)
- TMX4: (potential, p 2.81e-5)
- RIMOC1: (potential, p 2.01e-6)
- COX7A1 (cytochrome c oxidase subunit 7A1): (validated, p 5.85e-4)
- MOSMO: (validated, p 4.67e-5)
- ANKRD46: (validated, p 2.46e-9)
- TSPAN1: (potential, p 7.30e-7)
- DOCK9: (validated, p 1.93e-8)
- PRXL2A: (potential, p 2.02e-7)
- PLPP6: (potential, p 2.05e-4)
- TEX10: (potential, p 2.19e-6)
- NAIF1: (potential, p 3.70e-4)
- NLRX1: (potential, p 2.31e-5)
- UBR3: (potential, p 7.19e-7)
- BBOX1: (validated, p 2.09e-11)
- MPZL2: (validated, p 3.97e-10)
- CCSER2: (potential, p 1.93e-8)
- TGS1: (potential, p 1.53e-4)
- GHITM: (potential, p 2.86e-9)
- SPIN2B (spindlin family member 2B): (potential, p 7.35e-5)
- ETNK2: (potential, p 1.91e-8)
- STUB1: (potential, p 8.59e-8)
- IGHMBP2: (potential, p 5.28e-7)
- RABL3: (potential, p 9.68e-8)
- CMYA5 (cardiomyopathy associated 5): (validated, p 1.09e-4)
- ZNF827: (validated, p 2.74e-5)
- DNAJB5: (potential, p 5.65e-4)
- NCR3LG1: (potential, p 1.64e-10)
- LATS1: (potential, p 5.13e-4)
- CS: (potential, p 2.13e-7)
- ACER2: (validated, p 5.97e-9)
- YPEL2: (validated, p 4.00e-7)
- GTF2IRD2B: (potential, p 4.56e-4)
- ITPRID2: (validated, p 1.66e-9)
- EPPK1: (potential, p 2.17e-4)
- SNX21: (potential, p 5.07e-4)
- SF3B3: (potential, p 2.67e-5)
- NDRG2: (validated, p 2.25e-12)
- APPL2: (potential, p 3.51e-4)
- STX17: (validated, p 9.08e-6)
- MARCHF3: (potential, p 7.78e-4)
- PLBD1: (potential, p 3.06e-4)
- SMG7: (potential, p 7.41e-6)
- NLRP6: (potential, p 1.68e-6)
- FAS: (potential, p 1.96e-5)
- CES3: (validated, p 9.58e-7)
- SIAH2: (potential, p 7.37e-4)
- BAZ2B: (potential, p 1.93e-4)
- ESYT2: (potential, p 1.05e-5)
- SLC35A3: (validated, p 1.07e-6)
- ZNF586 (zinc finger protein 586): (potential, p 6.72e-4)
- HMBOX1: (validated, p 1.27e-4)
- SNX16: (potential, p 3.56e-5)
- MGARP (mitochondria localized glutamic acid rich protein): (potential, p 7.74e-7)
- RHOJ: (validated, p 3.59e-4)
- ATR: (potential, p 2.47e-5)
- NUDT15 (nudix hydrolase 15): (potential, p 5.56e-6)
- ARAF: (potential, p 3.98e-5)
- TAF4B: (potential, p 3.81e-5)
- NUDT12: (potential, p 5.73e-9)
- ZNF235: (validated, p 2.56e-5)
- SHPRH: (potential, p 2.73e-4)
- ZNF638: (potential, p 7.33e-5)
- HUS1: (validated, p 4.35e-5)
- MPC2 (mitochondrial pyruvate carrier 2): (potential, p 1.42e-5)
- HELQ: (potential, p 8.85e-6)
- TRIM9: (potential, p 2.15e-4)
- ILDR1: (potential, p 2.45e-6)
- LIX1L: (potential, p 8.24e-5)
- SGTB: (potential, p 9.35e-5)
- UBE2A: (potential, p 5.36e-6)
- BTRC: (potential, p 8.46e-6)
- PCF11: (potential, p 1.16e-5)
- SLC22A4: (validated, p 5.56e-8)
- XRCC6: (potential, p 8.25e-6)
- NUCKS1: (potential, p 6.84e-6)
- CRYZ: (potential, p 5.26e-11)
- UBR7: (validated, p 4.76e-7)
- PPP1R13L: (potential, p 6.91e-4)
- AKAP6: (validated, p 2.07e-8)
- HSPA12A: (potential, p 5.26e-6)
- SLC31A1: (potential, p 1.37e-7)
- FOXI2: (potential, p 2.34e-8)
- SCRN2: (potential, p 1.26e-4)
- TRA2B: (potential, p 8.19e-6)
- CDK4: (potential, p 8.58e-4)
- CPNE8: (potential, p 1.14e-4)
- SND1: (potential, p 1.68e-6)
- MTCL2: (potential, p 5.03e-4)
- RMND5A: (validated, p 9.94e-8)
- AMD1: (validated, p 1.80e-11)
- GPD1L: (validated, p 1.39e-8)
- SLC25A5: (potential, p 3.55e-5)
- TRIM55: (potential, p 4.39e-6)
- TULP4: (potential, p 7.75e-6)
- TSR2: (validated, p 8.46e-8)
- RALGPS1: (potential, p 9.66e-5)
- RBM23: (validated, p 5.15e-7)
- SMAD4: (validated, p 6.82e-5)
- PCDHGA12: (potential, p 1.59e-4)
- LDB2: (validated, p 4.47e-9)
- SH3D19: (validated, p 1.35e-10)
- UBA5: (potential, p 3.05e-6)
- POLR2C: (potential, p 1.57e-9)
- IP6K1: (potential, p 3.33e-6)
- NBPF1: (validated, p 1.27e-8)
- DSCAML1: (potential, p 8.46e-6)
- ZNF2: (potential, p 1.50e-5)
- TARS1: (potential, p 1.14e-7)
- ESAM: (validated, p 7.17e-7)
- HERC1: (validated, p 1.91e-6)
- CEBPG: (potential, p 2.93e-4)
- VAMP2: (validated, p 1.13e-5)
- PRIM2: (potential, p 2.71e-4)
- IBA57: (validated, p 1.09e-6)
- HSPA13: (potential, p 3.07e-7)
- DNMBP: (validated, p 1.61e-5)
- LAMC1: (potential, p 5.40e-4)
- SAMHD1: (potential, p 3.04e-4)
- KHDRBS3: (potential, p 2.85e-9)
- GINM1: (potential, p 2.49e-6)
- TMEM200A: (potential, p 2.66e-7)
- TMEM106C: (potential, p 1.34e-6)
- IFIT5: (potential, p 9.32e-8)
- REEP1: (validated, p 4.43e-5)
- RASGRP4: (potential, p 1.86e-4)
- GRSF1: (potential, p 1.39e-7)
- HRC: (validated, p 3.54e-4)
- FHIT: (potential, p 5.95e-4)
- SLC67A2: (potential, p 2.53e-4)
- SMU1: (potential, p 3.75e-7)
- TMOD2: (potential, p 7.53e-5)
- TOMM7 (translocase of outer mitochondrial membrane 7): (potential, p 6.70e-5)
- ARV1: (potential, p 8.07e-8)
- RORC: (validated, p 5.87e-10)
- MEIS2: (potential, p 2.92e-5)
- MAOA: (potential, p 5.86e-4)
- ZPR1: (potential, p 5.31e-4)
- UBL3: (potential, p 1.91e-5)
- GABARAP: (potential, p 3.78e-4)
- FUT1: (validated, p 1.77e-7)
- MGMT: (potential, p 7.55e-4)
- MED6 (mediator complex subunit 6): (potential, p 2.77e-4)
- TTLL7: (potential, p 1.09e-7)
- AREL1 (apoptosis resistant E3 ubiquitin protein ligase 1): (potential, p 2.68e-6)
- TNK1: (potential, p 6.77e-7)
- CBX7: (validated, p 1.80e-7)
- ARL13B (ARF like GTPase 13B): (potential, p 5.08e-5)
- ZNF569: (potential, p 1.98e-4)
- CTIF: (potential, p 2.86e-4)
- KAT14: (potential, p 2.33e-6)
- KCNJ15: (validated, p 1.05e-11)
- ZNF526: (potential, p 5.09e-4)
- OIT3: (validated, p 6.64e-8)
- ITGB8: (potential, p 4.65e-6)
- DNM3 (dynamin 3): (potential, p 4.01e-5)
- PRICKLE2: (potential, p 5.01e-6)
- FLT1: (validated, p 2.61e-8)
- DDX6: (potential, p 1.10e-5)
- PPP1R9B: (potential, p 8.76e-4)
- MRPL11 (mitochondrial ribosomal protein L11): (potential, p 5.43e-5)
- RANBP6: (potential, p 4.73e-7)
- TMBIM6: (potential, p 1.72e-8)
- AAAS: (potential, p 9.31e-4)
- DNAJB14: (validated, p 2.47e-9)
- ZNF268: (potential, p 3.99e-6)
- HIC2: (potential, p 1.22e-4)
- RSU1: (potential, p 7.06e-5)
- RTN3: (potential, p 3.10e-5)
- BOLA1: (potential, p 2.52e-4)
- SPATA13: (potential, p 1.43e-4)
- SMAGP: (potential, p 8.89e-6)
- MAPK14: (potential, p 7.79e-5)
- VKORC1L1: (potential, p 7.62e-5)
- AMOTL1 (angiomotin like 1): (validated, p 1.34e-7)
- ACOT1: (potential, p 2.47e-5)
- ITK: (potential, p 4.31e-5)
- MBD1: (validated, p 5.56e-5)
- SUPT6H: (validated, p 1.48e-5)
- FARP2: (potential, p 1.97e-5)
- DENND1A: (validated, p 1.99e-7)
- ACTR3B: (potential, p 4.23e-4)
- CCDC112: (potential, p 5.21e-4)
- GPC4: (potential, p 2.31e-7)
- PRRG4: (potential, p 3.70e-6)
- MSANTD4: (potential, p 9.30e-6)
- GSKIP: (potential, p 1.91e-5)
- BTBD7: (validated, p 4.40e-7)
- TMEM168: (potential, p 4.88e-7)
- SORL1 (sortilin related receptor 1): (validated, p 1.40e-9)
- WDR11: (potential, p 2.16e-9)
- KLHL22: (potential, p 2.30e-6)
- NSDHL: (potential, p 1.17e-7)
- INMT: (potential, p 4.44e-5)
- RPP25L: (potential, p 9.71e-8)
- ACVR1: (potential, p 1.95e-4)
- ZNF684: (potential, p 1.20e-5)
- LRBA: (potential, p 5.36e-10)
- C5orf24: (potential, p 2.75e-6)
- ZDHHC9: (potential, p 1.97e-4)
- ABCB7: (potential, p 6.70e-8)
- HYAL2: (validated, p 2.70e-7)
- SNRPN: (potential, p 3.87e-8)
- PKP4: (validated, p 1.39e-9)
- FTCDNL1: (potential, p 8.61e-4)
- RNF145: (potential, p 6.03e-7)
- SGPP2: (potential, p 2.61e-5)
- PDCD1LG2 (programmed cell death 1 ligand 2): (potential, p 3.72e-4)
- SYNCRIP (synaptotagmin binding cytoplasmic RNA interacting protein): (potential, p 8.43e-7)
- QTRT2: (potential, p 3.51e-4)
- SNX2: (potential, p 1.50e-12)
- AZIN1 (antizyme inhibitor 1): (potential, p 7.53e-6)
- RAB1B: (potential, p 1.02e-4)
- MYOZ1: (potential, p 2.10e-5)
- NFAT5: (validated, p 2.82e-7)
- CYB561A3: (potential, p 7.67e-6)
- POLR3H: (potential, p 4.29e-4)
- AQR: (validated, p 2.22e-7)
- RGL3 (ral guanine nucleotide dissociation stimulator like 3): (validated, p 1.00e-5)
- KIAA1143: (potential, p 1.35e-6)
- EML1: (potential, p 1.57e-8)
- KIAA1614: (validated, p 5.53e-7)
- LNPEP (leucyl and cystinyl aminopeptidase): (potential, p 4.71e-4)
- SNX30 (sorting nexin family member 30): (potential, p 1.17e-11)
- BCL7A: (potential, p 8.90e-5)
- NUP35: (potential, p 3.54e-4)
- NUDT4: (validated, p 6.30e-6)
- STOM: (validated, p 5.47e-7)
- STEEP1: (potential, p 4.27e-5)
- ITGAV: (potential, p 4.05e-8)
- ADI1: (potential, p 3.22e-7)
- PRPF4: (potential, p 7.09e-6)
- SLC22A23: (validated, p 2.09e-5)
- APC: (potential, p 2.40e-6)
- ZBTB26: (validated, p 5.43e-4)
- FLRT3: (validated, p 2.15e-10)
- PPP1R10: (potential, p 2.75e-12)
- RNF20: (validated, p 3.07e-10)
- FOXO4: (validated, p 4.78e-7)
- EPHX2: (validated, p 1.91e-8)
- AP5B1: (potential, p 9.95e-6)
- NOLC1: (potential, p 9.91e-6)
- PHKA2 (phosphorylase kinase regulatory subunit alpha 2): (potential, p 3.70e-4)
- DOP1A: (validated, p 4.78e-5)
- PPP1R37 (protein phosphatase 1 regulatory subunit 37): (potential, p 1.09e-4)
- DTWD2: (potential, p 1.19e-6)
- JPH4 (junctophilin 4): (validated, p 2.07e-9)
- OLFML2A: (validated, p 7.79e-7)
- ARID5B: (validated, p 3.52e-9)
- NEDD4: (potential, p 7.82e-4)
- CHM: (potential, p 2.91e-7)
- DLG3: (potential, p 4.60e-6)
- MCFD2: (potential, p 6.19e-5)
- NCBP1: (potential, p 1.46e-4)
- P4HTM: (potential, p 8.98e-5)
- PPP2R2A: (potential, p 1.96e-9)
- TLN1 (talin 1): (potential, p 9.27e-7)
- DMRTA1: (validated, p 7.62e-10)
- ZKSCAN2: (potential, p 6.75e-5)
- SRP68 (signal recognition particle 68): (potential, p 2.45e-5)
- OSBPL1A: (validated, p 5.61e-10)
- NHSL2: (validated, p 2.69e-5)
- TTF1: (validated, p 2.39e-5)
- CSTF2 (cleavage stimulation factor subunit 2): (potential, p 9.71e-5)
- MESD: (potential, p 6.48e-4)
- NDUFS4: (potential, p 4.30e-10)
- ANAPC2: (potential, p 7.32e-7)
- TBC1D15: (potential, p 1.67e-9)
- MPHOSPH8: (validated, p 1.34e-5)
- ICMT: (potential, p 9.28e-5)
- HIRA: (potential, p 2.54e-7)
- DNAAF5: (potential, p 9.00e-4)
- MAP3K2: (potential, p 2.72e-5)
- CNOT10: (potential, p 1.11e-4)
- LYPLAL1: (potential, p 1.76e-8)
- PNRC2: (validated, p 2.22e-6)
- RAP1A (RAP1A, member of RAS oncogene family): (potential, p 8.81e-6)
- PFDN1: (potential, p 4.05e-5)
- COG3: (potential, p 2.37e-5)
- WDR72: (validated, p 4.77e-14)
- F2RL1: (potential, p 8.10e-14)
- SLK: (validated, p 1.83e-7)
- ACE (angiotensin I converting enzyme): (validated, p 2.65e-5)
- SNRK: (validated, p 3.29e-10)
- PPM1L: (validated, p 7.70e-5)
- LEPR: (potential, p 5.17e-7)
- SPPL2A: (potential, p 3.19e-5)
- TCTA: (validated, p 4.15e-8)
- PRKAB1: (validated, p 3.45e-9)
- GNA11 (G protein subunit alpha 11): (potential, p 8.35e-7)
- SUPT16H: (potential, p 1.75e-6)
- RMC1: (potential, p 1.35e-6)
- ARHGEF12: (validated, p 6.51e-9)
- COL4A1 (collagen type IV alpha 1 chain): (validated, p 1.72e-5)
- COPS5 (COP9 signalosome subunit 5): (potential, p 4.16e-5)
- TRIP4: (validated, p 6.85e-7)
- WDR3: (potential, p 4.65e-6)
- CTSB: (potential, p 1.04e-5)
- SMPDL3A: (potential, p 1.18e-5)
- H2AZ2: (potential, p 3.77e-5)
- CCNG2: (validated, p 2.80e-10)
- KDM4A: (potential, p 2.89e-4)
- VPS26B: (potential, p 3.45e-4)
- SMC3: (validated, p 1.96e-5)
- SEPTIN9: (potential, p 2.14e-4)
- LYRM2: (potential, p 4.39e-4)
- MPV17L: (validated, p 6.37e-5)
- SOCS4: (potential, p 9.35e-4)
- COPS2 (COP9 signalosome subunit 2): (validated, p 8.53e-8)
- RFK: (potential, p 6.31e-8)
- GPI: (potential, p 3.38e-7)
- ZBTB20: (potential, p 4.72e-7)
- ZNF3: (potential, p 1.18e-4)
- CCDC50: (potential, p 2.12e-5)
- KICS2: (potential, p 1.42e-4)
- ANKRD6: (potential, p 8.82e-9)
- MYLIP: (validated, p 6.39e-10)
- TNPO3: (potential, p 5.46e-5)
- PGAP1 (post-GPI attachment to proteins inositol deacylase 1): (validated, p 9.24e-4)
- MRPS35: (potential, p 7.24e-6)
- TGFBR2: (validated, p 2.35e-7)
- CLTC: (potential, p 5.20e-6)
- CFAP97 (cilia and flagella associated protein 97): (validated, p 2.60e-7)
- ENTPD5: (potential, p 9.70e-7)
- FLI1: (validated, p 6.17e-9)
- HSP90B1: (potential, p 1.98e-4)
- ZNF814: (validated, p 3.43e-4)
- MRPL33: (potential, p 1.96e-4)
- DUSP11: (potential, p 8.79e-6)
- ATG14: (validated, p 1.70e-8)
- TMEM179B: (potential, p 8.78e-4)
- TPM1: (potential, p 2.12e-7)
- CLCN4: (potential, p 1.26e-5)
- GFOD1: (validated, p 1.91e-7)
- MMD: (potential, p 6.84e-4)
- LTF: (potential, p 2.41e-4)
- ZBTB49: (potential, p 6.59e-4)
- CWF19L1: (potential, p 1.96e-6)
- MAEL: (potential, p 1.72e-5)
- GPATCH1: (potential, p 6.04e-7)
- TBC1D2B: (potential, p 3.89e-5)
- USP12: (validated, p 4.32e-6)
- PRKACB: (potential, p 8.82e-8)
- CRLS1 (cardiolipin synthase 1): (potential, p 5.75e-4)
- COL4A2: (potential, p 7.69e-6)
- SEMA6D (semaphorin 6D): (potential, p 1.56e-4)
- KSR1 (kinase suppressor of ras 1): (potential, p 4.10e-6)
- VDAC1: (potential, p 3.75e-6)
- SLC18B1: (potential, p 2.43e-5)
- DHPS: (potential, p 2.15e-6)
- DEDD: (potential, p 1.59e-5)
- LURAP1: (potential, p 2.96e-4)
- ARVCF: (potential, p 1.91e-7)
- CALCOCO1: (validated, p 3.93e-6)
- KLHL21: (potential, p 7.04e-4)
- FZD1: (potential, p 5.19e-12)
- SMIM2: (validated, p 3.63e-5)
- SGCB: (validated, p 2.23e-11)
- GPX3: (potential, p 1.79e-4)
- ADPRM: (potential, p 3.32e-6)
- RASSF2: (potential, p 6.63e-4)
- GSTM4 (glutathione S-transferase mu 4): (potential, p 2.35e-5)
- GLRX3: (potential, p 2.53e-4)
- ATG2B (autophagy related 2B): (validated, p 2.43e-4)
- RTL6 (retrotransposon Gag like 6): (potential, p 1.97e-7)
- BCAS3: (potential, p 2.73e-7)
- HOXC10: (validated, p 8.51e-5)
- MMAA: (validated, p 1.69e-10)
- MAP1LC3B2 (microtubule associated protein 1 light chain 3 beta 2): (potential, p 3.85e-6)
- SETD3: (potential, p 7.68e-10)
- HSPA12B: (validated, p 3.54e-6)
- CDYL2: (potential, p 1.16e-5)
- EIF4H: (potential, p 1.31e-7)
- TNPO1: (potential, p 3.20e-6)
- KDM5A (lysine demethylase 5A): (validated, p 1.56e-4)
- CCDC198: (potential, p 1.77e-5)
- PIK3R3 (phosphoinositide-3-kinase regulatory subunit 3): (validated, p 6.78e-10)
- FECH: (validated, p 4.69e-5)
- GTF2I: (validated, p 2.81e-7)
- STRN3: (potential, p 8.06e-6)
- SNX9: (potential, p 3.89e-6)
- KBTBD2: (potential, p 7.55e-4)
- ZNF776: (potential, p 7.05e-7)
- LANCL2: (validated, p 2.33e-5)
- ABT1: (potential, p 4.79e-4)
- CIAO2A: (potential, p 1.59e-6)
- TMEM131L: (validated, p 8.17e-5)
- CLEC18C (C-type lectin domain family 18 member C): (validated, p 2.11e-7)
- WWP2: (potential, p 1.41e-5)
- CEACAM1: (potential, p 6.68e-7)
- STT3B: (potential, p 5.45e-5)
- TCEA1 (transcription elongation factor A1): (potential, p 1.99e-4)
- UBE3B: (potential, p 1.12e-5)
- MYORG: (potential, p 9.31e-9)
- RPAP3: (potential, p 2.33e-5)
- CGGBP1: (potential, p 3.34e-6)
- PRKAG2: (potential, p 3.99e-5)
- EFCAB11: (potential, p 7.32e-6)
- MLIP (muscular LMNA interacting protein): (potential, p 6.67e-5)
- SRSF10: (potential, p 2.49e-4)
- CLDND1: (potential, p 6.53e-4)
- GRB10: (validated, p 7.52e-8)
- CUBN (cubilin): (validated, p 3.05e-12)

Gene class: Favorable prognostic genes in Kidney Renal Clear Cell Carcinoma (TCGA)
